Organism: Homo sapiens
Source: Gene Ontology annotations
Aspect: biological process
Evidence codes: IEA electronic annotation

Genes annotated directly: involved in, IEA (7):
SLC25A43, SLC35A1, SLC35A2, SLC35A3, SLC35A4, SLC35A5, SLC35E3

Further genes annotated to more specific terms (175):
ABCC1, ABCC11, ABCC4, ABCC5, ABCC6, ABCD1, ADCY10, AGFG1, ALYREF, ANKH, ARC, ATXN2, CALHM1, CALHM2, CALHM3, CALHM6, CASC3, CD47, CETN2, CETN3, CHTOP, CKAP5, CR1, DDX19A, DDX19B,
DDX25, DDX39A, DDX39B, EIF4A3, EIF4E, ENY2, EPG5, ERH, ERVK-6, FMR1, FXR1, FXR2, FYTTD1, GLE1, HNRNPA1, HNRNPA2B1, IWS1, KIF5C, KPNB1, LRRC8A, LRRC8B, LRRC8C, LRRC8E, LUZP4, MAGOH,
MAGOHB, MCM3AP, MRPL18, NCBP1, NCBP2, NCBP2L, NCBP3, NPAP1, NUP107, NUP133, NUP153, NUP155, NUP160, NUP188, NUP214, NUP62, NUP85, NUP88, NUP93, NUP98, NXF1, NXF2, NXF3, NXF5, NXT1,
NXT2, PABPN1, PANX1, PCID2, PEG10, PHAX, PNPT1, POLDIP3, POM121, POM121B, POM121C, POM121L2, QKI, RAE1, RAN, RBFOX1, RBM15B, RBM33, RBM8A, RFTN1, RTRAF, SARNP, SEM1, SHOC2, SIDT1,
SIDT2, SLBP, SLC17A9, SLC19A1, SLC25A16, SLC25A17, SLC25A19, SLC25A23, SLC25A24, SLC25A25, SLC25A26, SLC25A31, SLC25A32, SLC25A33, SLC25A36, SLC25A4, SLC25A41, SLC25A42, SLC25A47, SLC25A5, SLC25A51, SLC25A52, SLC25A53, SLC25A6, SLC28A1,
SLC28A2, SLC28A3, SLC29A1, SLC29A2, SLC29A3, SLC29A4, SLC33A1, SLC35B1, SLC35B2, SLC35B3, SLC35B4, SLC35C1, SLC35D1, SLC35D2, SLC35D3, SLC35D4, SLC35G3, SLC35H1, SLC46A2, SMG1, SMG5, SMG6, SMG7, SNUPN, SRSF3,
SSB, TGFBR2, THOC1, THOC2, THOC3, THOC5, THOC6, THOC7, TOMM20, TOMM20L, TPR, TST, UPF1, UPF2, XPO1, XPO5, XPOT, YBX1, YTHDC1, ZC3H11A, ZC3H11B, ZC3H11C, ZC3H11D, ZFP36, ZFP36L1

GO term: nucleobase-containing compound transport
The directed movement of nucleobases, nucleosides, nucleotides and nucleic acids, into, out of or within a cell, or between cells, by means of some agent such as a transporter or pore.
Identifier: GO:0015931
Parent terms: is a nitrogen compound transport
Child terms with annotated genes: nucleotide transport (46); nucleotide-sugar transmembrane transport (14); nucleoside transport (8); coenzyme A transport (3); fatty-acyl-CoA transport (3); nucleic acid transport (112)
